HSC-1
Homo sapiens, Enrichr library DepMap WG CRISPR Screens Broad CellLines 2019

Set type: genes whose CRISPR knockout reduces the fitness of a cancer cell line
Resource: https://depmap.org/

Genes (367):
DOLPP1, DNAJA1, LCE1E, LCMT1, TBL1XR1, SAP130, POC1A, DDN, ELP4, SLC2A1, SSR2, FABP5, FOXL2, SLBP, GTF2H2, NUFIP1, TMT1A, ATP5PF, CHD8, ABCG1, FANCF, CFAP97D1, NFYA, ALG8, PKN2,
EFR3A, VPS52, UXS1, MIX23, TAMALIN, MRPS18C, ALG6, STT3A, ITGA3, GAB1, ELOF1, HNRNPA1, NOA1, RBM33, TRNAU1AP, FDX2, GFM2, WDR48, INTS12, DNM1, MRPL58, MIGA2, FGFR1OP2, ACOT12, CAMLG,
MRPL46, GET4, HNRNPF, MAP3K7, SLX9, GANAB, REXO2, LRIF1, RHPN1, CASC3, STN1, ACOT4, SLC35B2, SMCHD1, GATB, PCED1B, BHLHA15, HSP90AB1, ATP5PB, VPS8, ZBTB7A, TRAF2, TEKT2, POLG, MRPL48,
CHLSN, MED31, INPP5K, OTX1, MT2A, GON4L, OXA1L, RSU1, COX10, TUBB4B, ARID3C, CCDC12, SLC25A46, MSRB1, SLC25A39, SGPP1, NPC1, LCN10, KRAS, NDUFA10, DHX38, MCM10, SYVN1, SUZ12, STRA13,
OST4, BRAT1, SCO1, NUPR2, CCNC, RBFA, COX11, KRTAP19-3, CD2BP2, JUNB, EPC2, PIK3CA, NPIPA5, HAX1, SNAI2, EEF1E1, LIN52, SMAGP, NAGLU, MRPL30, TBKBP1, DDX39B, TRAPPC2L, FANCM, ICMT,
IRS2, RRAGA, DHX30, BRIP1, RPIA, TOMM70, THUMPD1, UCHL5, UQCC2, NDUFS1, TMED10, EED, FBXW11, KCTD5, CCDC51, KMT2D, STT3B, SNRPB2, GTF2I, SOS1, MRM2, PABIR1, SLC16A5, HNRNPA0, NGLY1,
BCCIP, DDX28, GCSH, MEMO1, RNH1, PHKG1, FOSL1, COA6, MRPL51, LGALS9B, EMC2, DERL2, ZPBP2, H2AC14, CS, ABT1, PARVA, SCRN2, KCTD10, PSMD9, EXOC2, FEM1A, OR2A1, COQ6, CACNA1G,
ACAD9, ARHGEF7, MRPL37, RREB1, DPPA2, DCPS, NRARP, COG7, MAEA, PARN, MTERF4, ATP5F1A, MRPL44, UGP2, MAD2L1BP, SAMD4B, TYMS, CENPP, MSL1, LARP1, NME6, NPM3, STAMBP, NAA30, EMC6,
RPUSD4, CTNNA1, SLC39A10, TM7SF2, GPHRA, UTP6, COG6, CLDN19, PMM2, MXRA7, LARP4, REEP1, JHY, DARS2, CLPX, MTG1, APC, XYLT2, CFAP410, KNTC1, PGPEP1, GRHL2, PTCD1, RHBDF1, SSB,
CENPU, ASH2L, CALM1, XPOT, POTEI, TGFBRAP1, SMARCA5, TUBB4A, OPA1, ZNF133, TXN2, RPUSD3, OR1E2, PEX1, PFDN4, FANCA, ERCC4, BBLN, BRAP, NSUN4, ZACN, AAAS, ANKRD17, GTF3C3, OSBP,
COA5, PGBDF, UPF3A, ZNF728, ILK, PLEKHN1, CLPP, HTRA2, CAND1, LLPH, EPC1, TMEM127, C19orf25, TEFM, TADA1, PCNX3, SLC25A28, DMKN, CTU1, BRD8, MRPL23, MTRF1L, RRAGC, PALB2, USP19,
UQCC1, ARID3A, ATP6V0E1, TAF6L, COX16, KRT17, TRIP13, DPH1, RIF1, QRICH1, MCTP1, MRM3, PITRM1, ACTR3, BPTF, DPM1, LIN54, GPR61, DNAJB6, PPHLN1, SNRPA, SPNS1, EAF1, S100A11, NFATC2IP,
BOD1L1, ALG5, RPL22L1, CLUH, ARMC5, ITGB1, MRPL24, KDSR, TMT1B, CXCL12, ATPAF2, SLC25A19, MED24, SACK1H, GATC, VPS54, GPI, LIMS1, MIMS1, GGTLC1, TWF1, KLF5, PRPF39, FIS1, NARS2,
USE1, PDCD6IP, SCNM1, TP63, ARPC2, LRWD1, CYB5B, ADAT3, WRAP53, TLK2, ATP5PO, CRAMP1, CEBPB, RBSN, CEP68, KIF20B, COIL, UBIAD1, ATG9A, ACTG1, CSDE1, CNOT10, RANBP9, MALSU1, RMND5A,
MRPL1, BTAF1, GADD45GIP1, HNRNPA1L2, FRG2C, TRIT1, TTC14, LRRC57, MRPS28, DNAJC19, ASNS, CTNND1, FBXO11, PDS5A, ELOVL1, PXN, CSH2
